Organism: Homo sapiens
Source: Probes & Drugs

Targets (11):
- CHRNB2 (cholinergic receptor nicotinic beta 2 subunit): biochemical pActivity 5.54
- CHRNA6 (cholinergic receptor nicotinic alpha 6 subunit): biochemical pActivity 5.54
- CHRNB3 (cholinergic receptor nicotinic beta 3 subunit): biochemical pActivity 5.54
- CHRNA4 (cholinergic receptor nicotinic alpha 4 subunit): biochemical pActivity 5.54
- CHRNA9 (cholinergic receptor nicotinic alpha 9 subunit): biochemical pActivity 5.54
- CHRNA7 (cholinergic receptor nicotinic alpha 7 subunit): biochemical pActivity 5.54
- CHRNA5 (cholinergic receptor nicotinic alpha 5 subunit): biochemical pActivity 5.54
- CHRNB4 (cholinergic receptor nicotinic beta 4 subunit): biochemical pActivity 5.54
- CHRNA3 (cholinergic receptor nicotinic alpha 3 subunit): biochemical pActivity 5.54
- CHRNA10 (cholinergic receptor nicotinic alpha 10 subunit): biochemical pActivity 5.54
- CHRNA2 (cholinergic receptor nicotinic alpha 2 subunit): biochemical pActivity 5.54

Compound: PIPERIDINE
